# activation of plasma proteins involved in acute inflammatory response

Organism: Bos taurus
Source: Gene Ontology annotations
Aspect: biological process
Evidence codes: ISS sequence or structural similarity

Any process activating plasma proteins by proteolysis as part of an acute inflammatory response.

Genes annotated directly (1):
- F3 (coagulation factor III, tissue factor): involved in, ISS

Identifier: GO:0002541
Parent terms: is a protein processing; part of acute inflammatory response
